Pathway: PID_PRL_SIGNALING_EVENTS_PATHWAY
Species: Rattus norvegicus
Database: MSigDB C2, Enrichment Map gene sets
Note: members projected from human orthologs

Genes (20):
- Bcar1 (BCAR1 scaffold protein, Cas family member)
- Rhoa (ras homolog family member A)
- Ptp4a3 (protein tyrosine phosphatase 4A3)
- Rac1 (Rac family small GTPase 1)
- Mapk3 (mitogen activated protein kinase 3)
- Cdkn1a (cyclin-dependent kinase inhibitor 1A)
- Mapk1 (mitogen activated protein kinase 1)
- Atf5 (activating transcription factor 5)
- Rhoc (ras homolog family member C)
- Itgb1 (integrin subunit beta 1)
- Agt (angiotensinogen)
- Itga1 (integrin subunit alpha 1)
- Cdk2 (cyclin dependent kinase 2)
- Ccna2 (cyclin A2)
- Rabggtb (Rab geranylgeranyltransferase subunit beta)
- Src (SRC proto-oncogene, non-receptor tyrosine kinase)
- Ccne1 (cyclin E1)
- Rabggta (Rab geranylgeranyltransferase subunit alpha)
- Egr1 (early growth response 1)
- Ptp4a1 (protein tyrosine phosphatase 4A1)
